Organism: Homo sapiens
Source: Harmonizome dataset HMDB Metabolites of Enzymes
Set type: metabolite
Association: protein-metabolite associations by manual literature curation
Measurement: association by literature curation

Genes (34):
- PNPLA4 (patatin like domain 4, phospholipase and triacylglycerol lipase)
- DGAT2 (diacylglycerol O-acyltransferase 2)
- APOA4 (apolipoprotein A4)
- PNPLA3 (patatin like domain 3, 1-acylglycerol-3-phosphate O-acyltransferase)
- SLC27A1 (solute carrier family 27 member 1)
- APOB (apolipoprotein B)
- CPT1A (carnitine palmitoyltransferase 1A)
- APOA1 (apolipoprotein A1)
- MOGAT3 (monoacylglycerol O-acyltransferase 3)
- APOC3 (apolipoprotein C3)
- LPL (lipoprotein lipase)
- MOGAT2 (monoacylglycerol O-acyltransferase 2)
- LIPE (lipase E, hormone sensitive type)
- P4HB (prolyl 4-hydroxylase subunit beta)
- MTTP (microsomal triglyceride transfer protein)
- MOGAT1 (monoacylglycerol O-acyltransferase 1)
- PLB1 (phospholipase B1)
- LIPF (lipase F, gastric type)
- PNLIPRP1 (pancreatic lipase related protein 1)
- MGLL (monoglyceride lipase)
- PNLIPRP2 (pancreatic lipase related protein 2 (gene/pseudogene))
- CD36 (CD36 molecule (CD36 blood group))
- CPT1B (carnitine palmitoyltransferase 1B)
- LIPA (lipase A, lysosomal acid type)
- CEL (carboxyl ester lipase)
- LIPG (lipase G, endothelial type)
- CPT2 (carnitine palmitoyltransferase 2)
- CETP (cholesteryl ester transfer protein)
- DGAT1 (diacylglycerol O-acyltransferase 1)
- CES1 (carboxylesterase 1)
- APOA5 (apolipoprotein A5)
- LIPC (lipase C, hepatic type)
- APOE (apolipoprotein E)
- PNLIP (pancreatic lipase)

Gene list: TG(18:1(11Z)/18:1(9Z)/20:4(8Z,11Z,14Z,17Z))
Link: http://www.hmdb.ca/metabolites/HMDB49298
